Organism: Homo sapiens
Source: ChEA3 tissue library, fibroblast
Content: genes co-expressed with the factor in samples of this tissue

Co-expressed genes (300):
TCF19, ICMT, RACGAP1, LRRC59, XPO6, MSN, ERLIN1, CEP55, CENPO, TRAM2, POFUT1, FAM120A, HDGF, NUP188, DLST, MCMBP, PRKACA, GNB1, SZRD1, CBX1, EIF4G1, PIP5K1A, ARHGDIA, RPS6KA4, UBE3C,
NCAPG2, KIFC1, DIAPH1, HNRNPUL1, LASP1, TPM4, CHTF8, PIEZO1, PEA15, YWHAH, ATAD3A, ERGIC1, YAP1, ANKRD52, U2AF2, ANLN, UBE2Z, BLTP2, RAB35, PAK2, TGOLN2, CAVIN1, ACTN4, PXN, PATL1,
SHCBP1, LMNB2, HNRNPUL2, SLC7A1, RIC8A, GANAB, SF1, GNAS, HNRNPUL2-BSCL2, PTBP1, PPP5C, VAV2, H2AX, MAP2K1, TYMS, ELF4, TNPO2, RANGAP1, AP2B1, ZDHHC5, SRRT, SEC61A1, NCAPD3, NUP153, ITPR3,
GNAI2, MARCHF4, TACC3, CTDNEP1, YKT6, EMP1, TEX14BP, ATP2A2, NIBAN2, CARM1, SMTN, QSOX2, IQGAP3, CORO1C, ANPEP, UBTF, PRC1, IRAK1, OXSR1, CPSF7, ITGA5, NELFB, SENP3, HNRNPAB, TSLIG3A,
GNA11, TPX2, E2F1, PPP6R1, CDCA5, GSK3A, RAB5C, PRPF19, PACSIN2, IPO5, PICALM, CIZ1, PRPF8, RASA3, MAP4, TXNDC5, ESYT1, AIDA, APH1A, PRRC2A, ATN1, TLN1, SSRP1, ERF, NEMP1,
SMC1A, VIM, JPT2, SLC43A3, AKT1, PPP3R1, HNRNPA3, VARS1, ACTR2, FOXM1, TAF15, TEX261, NSD2, FEN1, RPA1, GTSE1, TEAD1, CLUH, HIRA, SELENON, TOPBP1, SLC41A1, PACS1, TATDN2, PABPC4,
MYO9B, CDK2, DPY19L1, MAPKAPK2, FLII, TFE3, RIPOR1, TELO2, ZNF367, MFN2, ZDHHC18, MET, KIRREL1, EIF4H, MPRIP, GNA12, GLYR1, ATP1A1, WDR82, OCRL, SRPRA, FN1, MYO1C, CTSZ, INCENP,
IPO7, ADCY3, CANT1, ARHGAP23, FLNA, NUCLEOLIN, TUBA1B, TUBA1C, ATXN2L, SERPINE1, MKI67, FZR1, HNRNPM, CCAR2, SACK1D, P4HB, SYDE1, DNMT1, ODF2, IQGAP1, FAM167A, NCAPD2, EHBP1L1, CENPB, PSMD3,
CNOT3, XPO7, SEPTIN8, KHSRP, MLEC, RRM2, MAPKAP1, SPAG5, POGLUT3, SURF4, PPP1R18, DCLRE1B, NEURL1B, MTPN, ADGRE5, CDC42BPB, CHAMP1, TAP2, UBP1, SUV39H1, PLK4, FURIN, SUN2, PFKP, KMT5A,
TUBB, GNB2, CSPG4, MYH9, PKMYT1, TENT4A, MAST2, ARHGAP11A, ZDHHC8, FLNC, SRRM2, FAM20B, MAPK1, FANCI, MYBL1, PPARD, ATXN7L3, ZFP91, SH3BP5L, FSTL1, PLCB3, RAVER1, NOL6, TBC1D9B, MYOF,
INF2, KIF11, TMEM214, TMPO, POM121C, ELK1, UNC119B, DAG1, PPM1G, ASF1B, PES1, SF3A1, KPNB1, ELK3, CTPS1, TOP2A, TIMP2, UHRF1, PHF19, FAM168B, LARP1, MAP7D1, ISY1-RAB43, KIF4A, DEK,
ANXA6, HNRNPK, KLF16, CREB3L2, ETF1, RNF145, MDC1, SLC4A2, HNRNPL, ADIPOR2, CKAP5, PITRM1, PRKCSH, ARCN1, KHDRBS1, MED1, GAS2L1, WIZ, USP5, SKI, MICALL1, GPR107, SEMA7A, MCM4, WNT5B

Transcription factor: TFDP1 (transcription factor Dp-1)
